Organism: Schizosaccharomyces pombe
Source: Gene Ontology annotations
Aspect: biological process
Evidence codes: IC inferred by curator

Genes annotated directly (1):
- SPOM_SPAC1687.21 (fructose-2,6-bisphosphatase): involved in, IC PMID:19015259

GO term: positive regulation of pentose-phosphate shunt
Any process that activates or increases the frequency, rate or extent of pentose-phosphate shunt.
Identifier: GO:1905857
Parent terms: is a regulation of pentose-phosphate shunt; is a positive regulation of purine nucleotide metabolic process
Regulates: positively regulates pentose-phosphate shunt
